Organism: Homo sapiens
Source: DSigDB
Evidence: PubChem bioassay activity

Targets (4):
- AR (androgen receptor): Potency 1.7246 uM; Ratio Potency (uM) 1.95177 uM; Potency 4.2163 uM; Ratio Potency (uM) 4.59192 uM
- ESR1 (estrogen receptor 1): Potency 0.0014 uM; Ratio Potency (uM) 0.00167429 uM; Potency 0.0038 uM; Ratio Potency (uM) 0.00577522 uM
- NR3C1 (nuclear receptor subfamily 3 group C member 1): Potency 3.8943 uM; Potency 7.5624 uM
- NR1I2 (nuclear receptor subfamily 1 group I member 2): Potency 39.8107 uM

Compound: estrone
